MED4 (mediator complex subunit 4)
Homo sapiens, RegNetwork

Targets (5):
TNFAIP8 MED9 AP2M1 ATF7IP MCRS1
